Organism: Homo sapiens
Source: Harmonizome dataset GeneRIF Biological Term Annotations
Set type: biological term
Association: gene-biological term associations from literature-supported statements describing functions of genes
Measurement: association by literature curation

Genes (67):
- MAOA (monoamine oxidase A)
- COMT (catechol-O-methyltransferase)
- TOR1A (torsin family 1 member A)
- ATXN2 (ataxin 2)
- EIF2S1 (eukaryotic translation initiation factor 2 subunit alpha)
- RGS4 (regulator of G protein signaling 4)
- DNAL4 (dynein axonemal light chain 4)
- CASP3 (caspase 3)
- MAP2K5 (mitogen-activated protein kinase kinase 5)
- PTK7 (protein tyrosine kinase 7 (inactive))
- TPI1 (triosephosphate isomerase 1)
- DRD3 (dopamine receptor D3)
- CFTR (CF transmembrane conductance regulator)
- ABCA1 (ATP binding cassette subfamily A member 1)
- ANOS1 (anosmin 1)
- BTBD9 (BTB domain containing 9)
- CELSR1 (cadherin EGF LAG seven-pass G-type receptor 1)
- SLC26A5 (solute carrier family 26 member 5)
- TOX3 (TOX high mobility group box family member 3)
- KTN1 (kinectin 1)
- LIPF (lipase F, gastric type)
- ITPR1 (inositol 1,4,5-trisphosphate receptor type 1)
- RHOA (ras homolog family member A)
- PTPRD (protein tyrosine phosphatase receptor type D)
- ARFGEF1 (ARF guanine nucleotide exchange factor 1)
- GNAO1 (G protein subunit alpha o1)
- MEF2C (myocyte enhancer factor 2C)
- RAD51 (RAD51 recombinase)
- FMR1 (fragile X messenger ribonucleoprotein 1)
- INSR (insulin receptor)
- MAOB (monoamine oxidase B)
- EIF1 (eukaryotic translation initiation factor 1)
- KCNE1 (potassium voltage-gated channel subfamily E regulatory subunit 1)
- TPM2 (tropomyosin 2)
- XRCC4 (X-ray repair cross complementing 4)
- HAO1 (hydroxyacid oxidase 1)
- NRG1 (neuregulin 1)
- IGF1R (insulin like growth factor 1 receptor)
- ICAM1 (intercellular adhesion molecule 1)
- DYT13 (dystonia 13, torsion)
- DYNC1H1 (dynein cytoplasmic 1 heavy chain 1)
- EIF1AX (eukaryotic translation initiation factor 1A X-linked)
- FASN (fatty acid synthase)
- SMURF1 (SMAD specific E3 ubiquitin protein ligase 1)
- MMP14 (matrix metallopeptidase 14)
- KCNK9 (potassium two pore domain channel subfamily K member 9)
- EIF5 (eukaryotic translation initiation factor 5)
- WNT11 (Wnt family member 11)
- DCC (DCC netrin 1 receptor)
- HTT (huntingtin)
- MEIS1 (Meis homeobox 1)
- ITGAL (integrin subunit alpha L)
- SLC31A1 (solute carrier family 31 member 1)
- DOK7 (docking protein 7)
- KIF18A (kinesin family member 18A)
- IKBKB (inhibitor of nuclear factor kappa B kinase subunit beta)
- FTH1 (ferritin heavy chain 1)
- KCNQ1 (potassium voltage-gated channel subfamily Q member 1)
- RAB11A (RAB11A, member RAS oncogene family)
- PLCZ1 (phospholipase C zeta 1)
- BDNF (brain derived neurotrophic factor)
- HTR2A (5-hydroxytryptamine receptor 2A)
- DHPS (deoxyhypusine synthase)
- GLRA1 (glycine receptor alpha 1)
- TNFSF13B (TNF superfamily member 13b)
- FECH (ferrochelatase)
- LIG4 (DNA ligase 4)

Set: movements
